# positive regulation of mesenchymal to epithelial transition involved in metanephros morphogenesis

Organism: Canis lupus familiaris
Source: Gene Ontology annotations
Aspect: biological process
Evidence codes: IEA electronic annotation; ISS sequence or structural similarity

Any process that increases the rate, frequency or extent of the transition where a mesenchymal cell establishes apical/basolateral polarity, forms intercellular adhesive junctions, synthesizes basement membrane components and becomes an epithelial cell that will contribute to the shaping of the metanephros.

Genes annotated directly (3):
- GDNF (glial cell derived neurotrophic factor): involved in, IEA
- LIF (LIF interleukin 6 family cytokine): involved in, IEA
- PAX8 (paired box 8): involved in, ISS

Identifier: GO:0072108
Parent terms: is a regulation of mesenchymal to epithelial transition involved in metanephros morphogenesis; is a positive regulation of epithelial cell differentiation; is a positive regulation of morphogenesis of an epithelium
Regulates: positively regulates mesenchymal to epithelial transition involved in metanephros morphogenesis
